GO term: post-anal tail morphogenesis
Species: Xenopus tropicalis
Database: Gene Ontology annotations
Description: The process in which a post-anal tail is generated and organized. A post-anal tail is a muscular region of the body that extends posterior to the anus. The post-anal tail may aid locomotion and balance.
Identifier: GO:0036342
Parent terms: is a anatomical structure morphogenesis
Aspect: biological process
Evidence codes: IMP mutant phenotype

Genes annotated directly (2):
- ppp2r3a (protein phosphatase 2 regulatory subunit B''alpha): acts upstream of or within, IMP PMID:16567647
- tbx6 (T-box 6): acts upstream of or within, IMP PMID:17112317
